Organism: Candidozyma auris
Source: Gene Ontology annotations
Aspect: biological process
Evidence codes: IEA electronic annotation

Genes annotated directly (1):
- B9J08_003449: acts upstream of or within, IEA

GO term: glycerol biosynthetic process
The chemical reactions and pathways resulting in the formation of glycerol, 1,2,3-propanetriol, a sweet, hygroscopic, viscous liquid, widely distributed in nature as a constituent of many lipids.
Identifier: GO:0006114
Synonyms: glycerol anabolism; glycerol biosynthesis; glycerol formation; glycerol synthesis
Parent terms: is a glycerol metabolic process; is a alditol biosynthetic process
